Disease: arteriosclerosis
Species: Mus musculus
Database: Alliance of Genome Resources disease annotations
Description: An artery disease that is characterized by a thickening and hardening of arterial walls in the arteries.
Identifier: DOID:2349
Synonyms: arterioscleroses; ARTERIOSCLEROSIS DISORDER; arteriosclerotic vascular disease
Parent terms: is a artery disease; is a Arterial Occlusive Diseases
Child terms with annotated genes: Schimke immuno-osseous dysplasia (1); intracranial arteriosclerosis (38); arteriosclerotic cardiovascular disease (103); coronary artery disease (513); intermittent claudication (10); arteriosclerosis obliterans (2); arteriolosclerosis (1)
Further genes annotated only to more specific terms: 536
Evidence codes: IEA electronic annotation

Associated genes (74):
- Rela (Rela proto-oncogene, NFKB subunit): marker via orthology, IEA based on Rela (Rno)
- Hp (haptoglobin): implicated via orthology, IEA based on HP (Hsa)
- Nme2 (NME/NM23 nucleoside diphosphate kinase 2): marker via orthology, IEA based on NME2 (Hsa)
- Chi3l1 (chitinase 3 like 1): marker via orthology, IEA based on CHI3L1 (Hsa)
- Cd36 (CD36 molecule): marker via orthology, IEA based on CD36 (Hsa)
- Mmp1b (matrix metallopeptidase 1b (interstitial collagenase)): implicated via orthology, IEA based on MMP1 (Hsa)
- Lipe (lipase E, hormone sensitive type): marker via orthology, IEA based on LIPE (Hsa) | implicated via orthology, IEA based on Lipe (Rno)
- Lmna (lamin A): marker via orthology, IEA based on Lmna (Rno)
- Serpina1d (serine (or cysteine) peptidase inhibitor, clade A, member 1D): implicated via orthology, IEA based on SERPINA1 (Hsa)
- Lepr (leptin receptor): marker via orthology, IEA based on LEPR (Hsa)
- Mgp (matrix Gla protein): implicated via orthology, IEA based on MGP (Hsa)
- Serpina1a (serine (or cysteine) peptidase inhibitor, clade A, member 1A): implicated via orthology, IEA based on SERPINA1 (Hsa)
- Map3k7 (mitogen-activated protein kinase kinase kinase 7): implicated via orthology, IEA based on Map3k7 (Rno)
- Tnfsf10 (tumor necrosis factor (ligand) superfamily, member 10): implicated via orthology, IEA based on TNFSF10 (Hsa)
- F7 (coagulation factor VII): marker via orthology, IEA based on F7 (Hsa)
- Tlr4 (toll-like receptor 4): implicated via orthology, IEA based on TLR4 (Hsa)
- Serpina1c (serine (or cysteine) peptidase inhibitor, clade A, member 1C): implicated via orthology, IEA based on SERPINA1 (Hsa)
- Apob (apolipoprotein B): implicated via orthology, IEA based on APOB (Hsa)
- Serpina1e (serine (or cysteine) peptidase inhibitor, clade A, member 1E): implicated via orthology, IEA based on SERPINA1 (Hsa)
- Npy (neuropeptide Y): implicated via orthology, IEA based on NPY (Hsa)
- Il6st (interleukin 6 signal transducer): implicated via orthology, IEA based on IL6ST (Hsa)
- Alpl (alkaline phosphatase, liver/bone/kidney): marker via orthology, IEA based on ALPL (Hsa)
- Serpina1b (serine (or cysteine) preptidase inhibitor, clade A, member 1B): implicated via orthology, IEA based on SERPINA1 (Hsa)
- Mmp14 (matrix metallopeptidase 14 (membrane-inserted)): marker via orthology, IEA based on MMP14 (Hsa), Mmp14 (Rno)
- Notch4 (notch 4): marker via orthology, IEA based on NOTCH4 (Hsa)
- Il1b (interleukin 1 beta): implicated via orthology, IEA based on IL1B (Hsa) | marker via orthology, IEA based on IL1B (Hsa), Il1b (Rno)
- Akr1b1 (aldo-keto reductase family 1 member B): implicated via orthology, IEA based on AKR1B1 (Hsa)
- Aldh3a1 (aldehyde dehydrogenase family 3, subfamily A1): implicated via orthology, IEA based on ALDH3A1 (Hsa)
- Alox5 (arachidonate 5-lipoxygenase): implicated via orthology, IEA based on ALOX5 (Hsa)
- Mmp13 (matrix metallopeptidase 13): implicated via orthology, IEA based on MMP13 (Hsa)
- Mmp2 (matrix metallopeptidase 2): implicated via orthology, IEA based on MMP2 (Hsa)
- Mmp9 (matrix metallopeptidase 9): implicated via orthology, IEA based on MMP9 (Hsa), Mmp9 (Rno)
- Itga2 (integrin alpha 2): implicated via orthology, IEA based on ITGA2 (Hsa)
- Tgfbr2 (transforming growth factor, beta receptor II): marker via orthology, IEA based on TGFBR2 (Hsa)
- Tgfb1 (transforming growth factor, beta 1): marker via orthology, IEA based on TGFB1 (Hsa)
- Furin (furin, paired basic amino acid cleaving enzyme): marker via orthology, IEA based on FURIN (Hsa)
- Hgf (hepatocyte growth factor): marker via orthology, IEA based on HGF (Hsa)
- Itga7 (integrin alpha 7): marker via orthology, IEA based on Itga7 (Rno)
- Ldlr (low density lipoprotein receptor): implicated via orthology, IEA based on LDLR (Hsa)
- Il15 (interleukin 15): marker via orthology, IEA based on IL15 (Hsa)
- Hspd1 (heat shock protein 1 (chaperonin)): implicated via orthology, IEA based on HSPD1 (Hsa)
- Apoa1 (apolipoprotein A-I): implicated via orthology, IEA based on Apoa1 (Rno)
- Nppc (natriuretic peptide type C): marker via orthology, IEA based on NPPC (Hsa)
- Apoh (apolipoprotein H): marker via orthology, IEA based on APOH (Hsa)
- Esr1 (estrogen receptor 1 (alpha)): implicated via orthology, IEA based on ESR1 (Hsa)
- Ndufs6 (NADH:ubiquinone oxidoreductase core subunit S6): marker via orthology, IEA based on Ndufs6-ps1 (Rno)
- Il10 (interleukin 10): implicated via orthology, IEA based on IL10 (Hsa)
- Acat1 (acetyl-Coenzyme A acetyltransferase 1): marker via orthology, IEA based on ACAT1 (Hsa)
- Ptger4 (prostaglandin E receptor 4 (subtype EP4)): implicated via orthology, IEA based on PTGER4 (Hsa)
- Pon1 (paraoxonase 1): implicated via orthology, IEA based on PON1 (Hsa)
- Alox5ap (arachidonate 5-lipoxygenase activating protein): marker via orthology, IEA based on ALOX5AP (Hsa)
- F13a1 (coagulation factor XIII, A1 subunit): implicated via orthology, IEA based on F13A1 (Hsa)
- Igfbp3 (insulin-like growth factor binding protein 3): marker via orthology, IEA based on IGFBP3 (Hsa)
- Kdr (kinase insert domain protein receptor): marker via orthology, IEA based on KDR (Hsa), Kdr (Rno)
- Met (met proto-oncogene, receptor tyrosine kinase): marker via orthology, IEA based on MET (Hsa)
- Tnfrsf14 (tumor necrosis factor receptor superfamily, member 14 (herpesvirus entry mediator)): marker via orthology, IEA based on TNFRSF14 (Hsa)
- Abcg8 (ATP binding cassette subfamily G member 8): implicated via orthology, IEA based on ABCG8 (Hsa)
- Mmp12 (matrix metallopeptidase 12): implicated via orthology, IEA based on MMP12 (Hsa)
- Lcat (lecithin cholesterol acyltransferase): implicated via orthology, IEA based on LCAT (Hsa)
- Ifngr1 (interferon gamma receptor 1): marker via orthology, IEA based on IFNGR1 (Hsa)
- Mmp1a (matrix metallopeptidase 1a (interstitial collagenase)): implicated via orthology, IEA based on MMP1 (Hsa)
- Cdh13 (cadherin 13): marker via orthology, IEA based on CDH13 (Hsa)
- Lox (lysyl oxidase): implicated via orthology, IEA based on Lox (Rno)
- Ptgs2 (prostaglandin-endoperoxide synthase 2): implicated via orthology, IEA based on PTGS2 (Hsa)
- Msr1 (macrophage scavenger receptor 1): implicated via orthology, IEA based on MSR1 (Hsa)
- Tbxas1 (thromboxane A synthase 1, platelet): implicated via orthology, IEA based on Tbxas1 (Rno)
- Mmp3 (matrix metallopeptidase 3): implicated via orthology, IEA based on MMP3 (Hsa)
- Igf1 (insulin-like growth factor 1): marker via orthology, IEA based on IGF1 (Hsa)
- Pparg (peroxisome proliferator activated receptor gamma): implicated via orthology, IEA based on Pparg (Rno)
- Abcg5 (ATP binding cassette subfamily G member 5): implicated via orthology, IEA based on ABCG5 (Hsa)
- B2m (beta-2 microglobulin): marker via orthology, IEA based on B2M (Hsa)
- Egr1 (early growth response 1): marker via orthology, IEA based on EGR1 (Hsa)
- Ccl5 (C-C motif chemokine ligand 5): marker via orthology, IEA based on Ccl5 (Rno)
- Pappa (pregnancy-associated plasma protein A): marker via orthology, IEA based on PAPPA (Hsa)
